# Metabolic Brain Diseases, Inborn

Organism: Homo sapiens
Source: Rat Genome Database disease ontology annotations
Further genes annotated only to more specific terms: 400
Evidence codes: EXP inferred from experiment; IAGP association of genotype and phenotype; ISO sequence orthology

Brain disorders resulting from inborn metabolic errors, primarily from enzymatic defects which lead to substrate accumulation, product reduction, or increase in toxic metabolites through alternate pathways. The majority of these conditions are familial, however spontaneous mutation may also occur in utero.

Genes annotated directly (6):
- FOLR1 (folate receptor alpha): EXP from CTD PMID:19732866
- GLUL (glutamate-ammonia ligase): EXP from CTD PMID:16267323
- MC2R (melanocortin 2 receptor): IAGP PMID:12213892; IAGP PMID:8094489
- NDUFAF2 (NADH:ubiquinone oxidoreductase complex assembly factor 2): EXP from CTD PMID:16200211
- NDUFS4 (NADH:ubiquinone oxidoreductase subunit S4): ISO PMID:18396137
- SCO2 (synthesis of cytochrome C oxidase 2): EXP from CTD PMID:23345593

Identifier: DOID:9005683
Synonyms: Central Nervous System Inborn Metabolic Diseases; Central Nervous System Inborn Metabolic Disorders; CNS Metabolic Disorders, Inborn; Familial Metabolic Brain Diseases; Familial Metabolic Disorders, Brain; Inborn Errors of Metabolism, Brain
Parent terms: is a inherited metabolic disorder; is a Metabolic Brain Diseases
Child terms with annotated genes: mevalonic aciduria (5); 2-hydroxyglutaric aciduria (4); cerebral creatine deficiency syndrome 1 (4); homocarnosinosis (1); CST3-related cerebral amyloid angiopathy (3); branched-chain keto acid dehydrogenase kinase deficiency (1); oculocerebrorenal syndrome (3); Refsum disease (13); adrenoleukodystrophy (13); Hartnup disease (1); Menkes disease (3); Lesch-Nyhan syndrome (2); MERRF Syndrome (12); pyruvate decarboxylase deficiency (8); pyruvate carboxylase deficiency disease (2); Leigh disease (70); MELAS syndrome (37); Wilson disease (45); Asparagine Synthetase Deficiency (2); ENCEPHALOPATHY, PORPHYRIA-RELATED (1); Microphthalmia and Mental Deficiency (2); Recurrent Metabolic Crises with Variable Encephalomyopathic Features and Neurologic Regression (2); Lysosomal Storage Diseases, Nervous System (70); Hereditary Central Nervous System Demyelinating Diseases (55); Encephalopathy due to Defective Mitochondrial and Peroxisomal Fission (3); Zellweger syndrome (31); homocystinuria (20); urea cycle disorder (19); glycine encephalopathy (7); maple syrup urine disease (7); hyperlysinemia (3); tyrosinemia (5); phenylketonuria (17); galactosemia (9)
